GO0004046 aminoacylase activity
Homo sapiens, miEAA, miRWalk GO mature

microRNAs (5):
- hsa-let-7b-5p
- hsa-miR-155-5p
- hsa-miR-181b-5p
- hsa-miR-30a-5p
- hsa-miR-30b-5p
